Elevated circulating hepcidin concentration
Homo sapiens, Human Phenotype Ontology gene annotations

Concentration of hepcidin in the blood circulation above the upper limit of normal.

Identifier: HP:0031877
Synonyms: Elevated hepcidin level
Parent terms: is a Abnormal circulating hepcidin concentration; is a Acute phase response

Genes with this phenotype in their diseases (3):
- BMP6 (bone morphogenetic protein 6): iron overload, susceptibility to (OMIM:620121, 4/6)
- STAB1 (stabilin 1): isolated hyperferritinemia (OMIM:620729, 12/12)
- TMPRSS6 (transmembrane serine protease 6): IRIDA syndrome (OMIM:206200); IRIDA syndrome (ORPHA:209981, frequent)
